# establishment of cell polarity

Organism: Xenopus tropicalis
Source: Gene Ontology annotations
Aspect: biological process
Evidence codes: IBA biological aspect of ancestor; IEA electronic annotation

The specification and formation of anisotropic intracellular organization or cell growth patterns.

Genes annotated directly: acts upstream of or within, IEA (6):
- stk11 (serine/threonine kinase 11)
- arf11l.2 (ADP-ribosylation factor-like 11 gene2)
- LOC116408029 (ADP-ribosylation factor-like)
- clasp1 (cytoplasmic linker associated protein 1)
- arl11l (ADP-ribosylation factor-like 11 like gene 1)
- arl14 (ARF like GTPase 14)

Genes annotated directly: involved in, IBA (8):
- cdc42 (cell division cycle 42)
- pard3 (par-3 family cell polarity regulator)
- pard3b (par-3 family cell polarity regulator beta)
- rhoj (ras homolog family member J)
- rhoq (ras homolog family member Q)
- rhou (ras homolog family member U)
- rhov (ras homolog family member V)
- sdccag8 (serologically defined colon cancer antigen 8)

Further genes annotated to more specific terms (23):
aga, amot, amotl1, amotl2, ankfn1, ankfn1l, cdk5rap2, dctn1, fbf1, frmd4a, frmd4b, gpsm1, gpsm2, llgl1, llgl2, mapre1, myo9a, nde1, ndel1, numa1, pafah1b1, sipa1l3, spdl1

Identifier: GO:0030010
Synonyms: cell polarization
Parent terms: is a establishment or maintenance of cell polarity
Child terms with annotated genes: establishment of cell polarity involved in ameboidal cell migration (4); establishment of spindle orientation (14); establishment of monopolar cell polarity (1); establishment of epithelial cell polarity (5)
